abnormal dendritic cell antigen presentation
Mus musculus (genes given as human orthologs), Harmonizome dataset MPO Gene-Phenotype Associations

anomaly in the ability of dendritic cells to process and present antigen to T lymphocytes (Mammalian Phenotype Ontology, MP_0002455)

Link: http://www.informatics.jax.org/searches/Phat.cgi?id=MP:0002455
Set type: phenotype
Association: gene-phenotype associations from phenotyping studies of knockout mice
Measurement: association by various assays depending on phenotype

Genes (32):
BATF3, CD1D, CD68, CD74, CLEC9A, CTSE, FCER1G, FCGR1A, FCGR2A, FLT3, HLA-DQB1, HSP90AA1, IFNG, IL13, IL4, IL6ST, LILRB4, MAP3K14, MAP3K8, MAP4K1, MARCHF1, PDCD1LG2, PSMB8, SEMA4A, SKAP2,
SYK, TAP1, TAPBP, TNFRSF11B, TNFSF4, UNC93B1, WAS
